Gene list: Stomach Carcinoma
Species: Homo sapiens
Database: Enrichr library DisGeNET
Set type: genes associated with a disease
Resource: https://www.disgenet.org

Genes (2377):
DELEC1, MARCHF1, MARCHF6, A4GNT, ABCA1, ABCB1, ABCB6, ABCC1, ABCC2, ABCC3, ABCC4, ABCG2, ABO, ACACA, ACADL, ACE, ACHE, ACKR3, ACLY, ACSL4, ACTB, ACTN4, ACTR2, ACYP2, ADAM10,
ADAM12, ADAM15, ADAM17, ADAM20, ADAM23, ADAM33, ADAM9, ADAMTS1, ADAMTS9, ADCY3, ADD1, ADGRB1, ADGRE5, ADH1A, ADH1B, ADH1C, ADH5, ADH7, ADIPOQ, ADIPOR1, ADIPOR2, ADRA1B, ADRB2, ADRM1, AFAP1,
AFAP1-AS1, AFAP1L2, AFP, AGA, AGER, AGT, AGTR1, AHR, AHSA1, AICDA, AIMP1, AIMP2, AIRE, AKAP12, AKR1A1, AKR1B1, AKR1B10, AKT1, AKT2, ALB, ALCAM, ALDH1A1, ALDH2, ALDOA, ALK,
ALL1, ALOX12, ALOX15, ALPP, AMD1, AMOT, AMY2A, ANG, ANGPT1, ANGPT2, ANGPTL2, ANIB1, ANKRD1, ANKRD36B, ANO1, ANOS1, ANP32B, ANTXR2, ANXA1, ANXA10, ANXA2, ANXA4, ANXA5, ANXA6, ANXA7,
AP2A1, APAF1, APBA1, APBA2, APC, APEX1, APOA1, APOBEC1, APOBEC3B, APOE, APPL1, APRT, AQP3, AR, ARAP3, AREG, ARHGAP24, ARHGAP4, ARHGDIA, ARHGDIB, ARHGEF7, ARID1A, ARID4B, ARL2BP, ARL6IP5,
ARNT, ARPC1B, ARPC2, ASCC1, ASCL2, ASH1L, ASIC1, ASPN, ASS1, ATF4, ATG12, ATG5, ATM, ATN1, ATOH1, ATP12A, ATP2A3, ATP4A, ATP7A, ATR, ATRX, AURKA, AURKB, AVP, AXIN1,
AXIN2, AZGP1, B4GALNT2, BAAT, BACH2, BAG1, BAG4, BAGE, BAGE4, BAK1, BAP1, BAX, BBC3, BCL10, BCL2, BCL2A1, BCL2L1, BCL2L10, BCL2L12, BCL6, BCL6B, BDKRB2, BDNF, BECN1, BGN,
BHD, BHLHA15, BHLHE40, BID, BIRC3, BIRC5, BMI1, BMP2, BMP3, BMP4, BMP6, BMP7, BMP8B, BMPR1A, BMPR2, BMS1, BNIP3, BPNT2, BRAF, BRCA1, BRCA2, BRD4, BRINP1, BSG, BSND,
BTF3, BTG1, BTG3, BTK, BTN3A2, BTRC, BUB1, BUB1B, BUB3, C1orf56, C1QBP, CA11, CA8, CA9, CACNA2D3, CACUL1, CACYBP, CAD, CALCR, CALD1, CALM1, CALM2, CALM3, CALN1, CALR,
CAMKK2, CAMP, CAPG, CAPN10, CAPN9, CAPZA1, CARD16, CASC2, CASK, CASP1, CASP10, CASP3, CASP6, CASP7, CASP8, CASP9, CASZ1, CAT, CAV1, CAVIN3, CBFB, CBL, CBLL2, CBR1, CBS,
CBX7, CCAR2, CCAT1, CCAT2, CCDC134, CCDC136, CCDC178, CCDC62, CCDC91, CCK, CCKAR, CCKBR, CCL18, CCL2, CCL20, CCL22, CCL5, CCN1, CCN2, CCN4, CCNA2, CCNB1, CCND1, CCND2, CCNE1,
CCNG1, CCR2, CCR4, CCR6, CCR7, CD14, CD151, CD163, CD177, CD24, CD247, CD248, CD274, CD34, CD40, CD44, CD47, CD53, CD55, CD59, CD68, CD74, CD80, CD81, CD82,
CD8A, CD9, CD99, CDA, CDC20, CDC25A, CDC25C, CDC42, CDCA5, CDCA8, CDCP1, CDH1, CDH13, CDH17, CDH4, CDK1, CDK14, CDK2, CDK5, CDK6, CDKL1, CDKL2, CDKN1A, CDKN1B, CDKN2A,
CDKN2B, CDKN2B-AS1, CDKN3, CDR1-AS, CDX1, CDX2, CEACAM3, CEACAM5, CEACAM6, CEACAM7, CEBPA-DT, CEBPB, CECR, CEMIP, CENPH, CENPX, CEP55, CETN1, CFB, CFLAR, CFTR, CHAF1A, CHD5, CHEK1, CHEK2,
CHFR, CHGA, CHPT1, CHRDL1, CHRM3, CHRNA3, CHRNA4, CIAPIN1, CIB1, CIP2A, CISD2, CISH, CITED2, CKAP2, CKB, CKS1B, CKS1BP7, CKS2, CLDN1, CLDN11, CLDN18, CLDN23, CLDN3, CLDN4, CLDN7,
CLEC4M, CLIC1, CLIP4, CLK2, CLU, CMA1, CMIP, CMTM3, CNC2, CNDP2, CNMD, CNN2, CNTN1, COASY, COL11A2, COL18A1, COL1A1, COL1A2, COL6A3, COMMD3-BMI1, COMT, COP1, CORO1C, COX5A, COX8A,
CPEB1, CPOX, CREB1, CREB3, CRHR2, CRIP1, CRISP2, CRISP3, CRK, CRKL, CRNDE, CSAG2, CSAG3, CSF3, CSK, CST1, CTBP1, CTBP2, CTBS, CTCFL, CTHRC1, CTLA4, CTNNA1, CTNNB1, CTNNBL1,
CTNND1, CTSB, CTSD, CTSE, CTSK, CTSZ, CTTN, CUBN, CUL4A, CUX1, CXCL1, CXCL10, CXCL12, CXCL13, CXCL14, CXCL16, CXCL5, CXCL8, CXCL9, CXCR1, CXCR2, CXCR3, CXCR4, CXCR5, CXCR6,
CXXC1, CXXC4, CYLD, CYP17A1, CYP19A1, CYP1A1, CYP1A2, CYP1B1, CYP2B6, CYP2C19, CYP2D6, CYP2E1, CYP2W1, CYP4F3, CYTOR, DACH1, DACT1, DANCR, DAP, DAP3, DAPK1, DAPK3, DCBLD2, DCC, DCLRE1C,
DCTN6, DDAH1, DDB2, DDC, DDIT3, DDR2, DDX27, DDX53, DEFA6, DEFB1, DENND2D, DERL2, DEUP1, DHDDS, DHH, DHPS, DIABLO, DICER1, DIRAS3, DKK3, DKK4, DLC1, DLEC1, DLL1, DLL4,
DMBT1, DMRT1, DNAH11, DNAH8, DNAJB4, DNAJC15, DNASE1, DNM2, DNMT1, DNMT3A, DNMT3B, DNMT3L, DNTT, DOCK1, DOK1, DOK2, DPP4, DPYD, DPYS, DPYSL3, DSC2, DSG2, DTL, DUOX2, DUSP5,
DYNLL1, E2F1, E2F3, E2F4, EBAG9, EBF3, EBI3, EBP, ECD, ECE1, ECRG4, EDNRA, EEF1A2, EEF1G, EFNA1, EFNA2, EFNB1, EFNB2, EGF, EGFL7, EGFR, EGLN3, EGR1, EGR2, EHF,
EIF3A, EIF3K, EIF4A3, EIF4EBP1, EIF5A2, EIF6, ELAPOR1, ELAVL2, ELAVL3, EMC6, EMP1, EMP3, EMX2, ENG, ENO1, ENOX2, EP300, EPAS1, EPB41L3, EPCAM, EPHA1, EPHA2, EPHA4, EPHA8, EPHB2,
EPHB4, EPHB6, EPHX1, EPO, ERBB2, ERBB3, ERBB4, ERCC1, ERCC2, ERCC4, ERCC5, ERCC6, ERCC8, EREG, ERG, ERGIC1, ESCO1, ESCO2, ESM1, ESR1, ESR2, ETHE1, ETS1, ETS2, ETV4,
EZH2, EZR, F11R, F2, F2R, F2RL1, F2RL3, F3, F5, FAM107B, FAP, FAS, FASLG, FAT4, FBLN1, FBP1, FBP2, FBXL2, FBXL5, FBXO31, FBXO6, FBXO8, FBXW11, FBXW7, FCGR2A,
FENDRR, FER1L4, FERMT2, FES, FEZ1, FEZF1, FGF13, FGF2, FGF3, FGF4, FGF7, FGF9, FGFR1, FGFR2, FGFR4, FHIT, FHL1, FKBP5, FKTN, FLG, FLI1, FLNA, FLNC, FLOT2, FLT1,
FLT4, FN1, FOS, FOSB, FOSL1, FOXA1, FOXA2, FOXC2, FOXD3, FOXF1, FOXI1, FOXJ1, FOXK1, FOXL2, FOXM1, FOXO1, FOXO3, FOXO4, FOXO6, FOXP3, FOXQ1, FPR1, FRA16D, FRA7G, FRAT1,
FRAT2, FRZB, FSCN1, FSD1, FSD1L, FTO, FUCA2, FUT1, FUT2, FUT3, FUT4, FUT5, FUT6, FUT8, FZD2, FZD5, FZD7, FZD8, FZD9, FZR1, GAA, GABPA, GACAT2, GACAT3, GADD45A,
GAL, GAL3ST1, GALNS, GALNT1, GALNT5, GAPDH, GAPLINC, GAS1, GAS5, GAS6, GAST, GATA3, GATA4, GATA5, GATA6, GATA6-AS1, GATM, GBA1LP, GBGT1, GCRG224, GDE1, GDF1, GDF15, GDF2, GEMIN2,
GFRA3, GGCT, GGTLC1, GHET1, GHR, GHRH, GHRL, GHSR, GIPC2, GJA1, GJA8, GJB1, GKN1, GKN2, GLB1, GLG1, GLI1, GLI2, GLM4, GLO1, GLUL, GLYAT, GNA12, GNA14, GNAS,
GNE, GNL3, GOLPH3, GORASP1, GPC3, GPC5, GPER1, GPR39, GPRC5A, GPX1, GPX2, GPX3, GRAP2, GRB2, GRB7, GRIK2, GRIN2B, GRK2, GRN, GRP, GSC, GSDMA, GSDMB, GSDMC, GSDME,
GSEC, GSK3B, GSN, GSPT1, GSTA1, GSTK1, GSTM1, GSTM2, GSTP1, GSTT1, GTF2A1, GTPBP4, GTSE1, H19, H19-ICR, H3-4, H4C1, H4C11, H4C12, H4C13, H4C14, H4C15, H4C16, H4C2, H4C3,
H4C4, H4C5, H4C6, H4C8, H4C9, HAGLR, HAND1, HAVCR2, HBB, HBEGF, HCK, HCLS1, HDAC10, HDAC2, HDAC3, HDAC4, HDAC5, HDAC6, HDAC7, HDAC8, HDC, HDGF, HELLS, HES1, HFE,
HGF, HHIP, HIC1, HIF1A, HINT1, HK1, HLA-A, HLA-C, HLA-DQA1, HLA-DQA2, HLA-DQB1, HLA-DRB1, HLA-E, HLA-G, HLTF, HMGA2, HMGB1, HMGB2, HMGB3, HMGCR, HMMR, HMOX1, HNF1A, HNF4A, HNRNPA0,
HNRNPA1, HNRNPA2B1, HNRNPKP2, HOPX, HORMAD1, HOTAIR, HOTTIP, HOXA-AS2, HOXA1, HOXA10, HOXA11, HOXA11-AS, HOXA13, HOXA@, HOXB5, HOXB8, HOXC11, HOXD10, HP, HPGD, HPGDS, HPP1, HPSE, HPSE2, HRAS,
HRH2, HRH4, HRK, HSD17B1, HSD17B6, HSF1, HSP90AA1, HSP90B1, HSPA14, HSPA1A, HSPA1B, HSPA2, HSPA4, HSPA5, HSPA9, HSPB1, HSPB2, HSPB3, HSPB8, HSPD1, HSPG2, HSPH1, HTC2, HTN3, HTRA1,
HYCC1, HYOU1, ICAM1, ICAM2, ICOSLG, ID1, ID4, IDH1, IDH2, IDUA, IER3, IFI27, IFI6, IFIT1, IFIT2, IFITM1, IFITM2, IFNA1, IFNA13, IFNAR1, IFNB1, IFNG, IFNGR1, IFNGR2, IGF1,
IGF1R, IGF2, IGF2BP3, IGF2R, IGFBP1, IGFBP2, IGFBP3, IGFBP4, IGFBP6, IGFBP7, IGSF11, IHH, IL10, IL11, IL12A, IL13, IL16, IL17A, IL17C, IL17D, IL17F, IL18, IL18R1, IL1A, IL1B,
IL1RN, IL2, IL21, IL22, IL23A, IL23R, IL24, IL26, IL2RB, IL31RA, IL32, IL33, IL4, IL4R, IL6, IL6ST, IL7, ILF2, ILK, IMP3, INCENP, ING1, ING2, ING4, ING5,
INHA, INHBA, INHBE, INS, INSIG1, INSL3, INSR, INTU, IPO13, IQGAP1, IQGAP2, IRAIN, IRAK1, IRF1, IRF2, IRF4, IRF7, IRF8, IRS1, IRX1, ISG15, ISL1, ISM1, ISYNA1, ITCH,
ITGA1, ITGA2, ITGA3, ITGA5, ITGAV, ITGAX, ITGB1, ITGB4, ITGB5, ITK, ITLN1, JAG1, JAK2, JAK3, JMJD1C, JUN, JUNB, JUND, KANK2, KAT2B, KAT8, KCMF1, KCNE2, KCNH2, KCNMA1,
KDM1A, KDM2A, KDM4B, KDM5A, KDM5D, KDR, KEAP1, KHSRP, KIF1B, KIF20A, KIF22, KIF26B, KIF2C, KISS1, KIT, KITLG, KLF12, KLF15, KLF2, KLF4, KLF5, KLF6, KLF7, KLF8, KLHL1,
KLHL7, KLK1, KLK10, KLK11, KLK12, KLK13, KLK15, KLK3, KLK4, KLK6, KLRC4-KLRK1, KLRK1, KMT2A, KMT2C, KPNA2, KRAS, KRT18, KRT19, KRT20, KRT6A, KRT8, L1CAM, LAMA3, LAMB2, LAMB3,
LAMC2, LAMP3, LAPTM4B, LARP4, LARP7, LASP1, LATS1, LATS2, LBR, LBX1, LDHA, LDOC1, LEF1, LEP, LEPR, LGALS1, LGALS3, LGALS3BP, LGALS7, LGALS7B, LGALS9, LGMN, LGR4, LGR5, LIAT1,
LIFR, LILRB1, LIMK1, LIN28A, LINC00052, LINC00261, LINC00328, LINC00673, LINC00941, LINC01114, LINC01194, LIPF, LLGL2, LMLN, LMNA, LMTK3, LMX1A, LOC102723996, LOC102724197, LOC105369230, LOX, LOXL2, LOXL4, LPA, LPAR1,
LRFN2, LRP1B, LRP6, LRPAP1, LRPPRC, LRRC3B, LSAMP, LTA, LUC7L3, LXN, LY6E, LY6K, LYN, LYPD5, LZTFL1, LZTS1, MACC1, MACROD2, MAD1L1, MAD2L1, MADD, MAGEA1, MAGEA3, MAGEB6, MAGED2,
MAGED4, MAGED4B, MAL, MALAT1, MALT1, MAP1LC3B, MAP2K1, MAP2K4, MAP2K7, MAP3K1, MAP3K20, MAP3K20-AS1, MAP3K5, MAP3K6, MAP3K8, MAPK1, MAPK14, MAPK15, MAPK3, MAPK4, MAPK7, MAPK8, MAPK8IP2, MAPRE1, MAPT,
MARCKS, MARCKSL1, MARK2, MBD2, MBL2, MBP, MCAM, MCAT, MCC, MCL1, MCTS1, MDC1, MDK, MDM2, MDM4, MECP2, MED1, MED15, MED30, MEF2A, MEF2D, MEG3, MEGF8, MELK, MET,
MFAP1, MFN2, MFSD2A, MGAT3, MGAT5, MGAT5B, MGMT, MGR1, MIA, MICA, MIF, MINDY3, MIPEPP2, MIR100, MIR106A, MIR106B, MIR107, MIR10B, MIR1182, MIR1207, MIR1225, MIR1229, MIR1247, MIR125A, MIR126,
MIR1266, MIR127, MIR1271, MIR128-2, MIR129-2, MIR1303, MIR130A, MIR130B, MIR132, MIR133B, MIR134, MIR136, MIR137, MIR139, MIR140, MIR141, MIR142, MIR143, MIR144, MIR145, MIR146A, MIR146B, MIR148A, MIR148B, MIR149,
MIR152, MIR155, MIR15B, MIR17, MIR17HG, MIR181A2, MIR181C, MIR182, MIR183, MIR184, MIR185, MIR186, MIR187, MIR18A, MIR190B, MIR191, MIR192, MIR193A, MIR193B, MIR195, MIR196A2, MIR196B, MIR199A1, MIR199A2, MIR19A,
MIR19B1, MIR200A, MIR200B, MIR200C, MIR202, MIR203A, MIR204, MIR206, MIR20A, MIR21, MIR210, MIR212, MIR214, MIR215, MIR217, MIR219A2, MIR22, MIR221, MIR222, MIR223, MIR224, MIR2392, MIR23A, MIR23B, MIR24-2,
MIR25, MIR27A, MIR27B, MIR296, MIR29A, MIR29B1, MIR29B2, MIR29C, MIR301A, MIR30A, MIR30B, MIR30C1, MIR30C2, MIR30E, MIR31, MIR31HG, MIR32, MIR320A, MIR326, MIR328, MIR331, MIR335, MIR337, MIR338, MIR339,
MIR33B, MIR34A, MIR34B, MIR34C, MIR361, MIR362, MIR370, MIR372, MIR373, MIR374A, MIR374B, MIR375, MIR376C, MIR378A, MIR379, MIR382, MIR409, MIR410, MIR421, MIR423, MIR425, MIR4270, MIR429, MIR4308, MIR433,
MIR4435-2HG, MIR448, MIR449A, MIR449C, MIR451A, MIR455, MIR486-1, MIR488, MIR490, MIR491, MIR494, MIR495, MIR497, MIR499A, MIR500A, MIR502, MIR504, MIR505, MIR506, MIR508, MIR509-1, MIR509-3, MIR519D, MIR520D, MIR532,
MIR544A, MIR551A, MIR551B, MIR570, MIR573, MIR574, MIR584, MIR585, MIR603, MIR605, MIR608, MIR610, MIR622, MIR630, MIR638, MIR645, MIR646, MIR647, MIR663A, MIR675, MIR7-1, MIR711, MIR744, MIR760, MIR874,
MIR9-1, MIR9-2, MIR9-3, MIR92B, MIR93, MIR940, MIR96, MIRLET7A1, MIRLET7A2, MIRLET7B, MIRLET7C, MIRLET7I, MKRN1, MLF1, MLH1, MLKL, MLRL, MLST8, MME, MMP1, MMP10, MMP11, MMP12, MMP13, MMP14,
MMP16, MMP2, MMP28, MMP3, MMP7, MMP9, MMRN1, MOS, MPEG1, MPO, MRC1, MRE11, MRPL28, MRPL58, MRS2, MSC, MSH2, MSH3, MSH6, MSI1, MSMB, MST1, MST1R, MSTN, MSTO2P,
MSX2, MT-CO1, MT-CO2, MT1A, MT2A, MT3, MTA1, MTA2, MTAP, MTCO2P12, MTDH, MTHFR, MTMR11, MTMR3, MTOR, MTR, MTRR, MTSS1, MUC1, MUC13, MUC2, MUC3A, MUC4, MUC5AC, MUC5B,
MUC6, MUL1, MUTYH, MXD1, MXI1, MYC, MYCL, MYCN, MYCT1, MYH1, MYH9, MYO1A, MYO5B, MYT1L, MZF1, NAIF1, NANS, NAT1, NAT2, NBN, NCAM1, NCOA3, NCRUPAR, NDRG1, NDRG2,
NDUFA13, NEAT1, NEDD1, NEDD4, NEDD9, NEIL1, NEIL2, NEK1, NEK3, NELL1, NET1, NEU1, NEURL1, NFE2L2, NFIA, NFIB, NFIC, NFIX, NFKB1, NFKB2, NFKBIA, NFKBIB, NGF, NGFR, NHERF2,
NKD1, NKD2, NLRP1, NME1, NME4, NME6, NMI, NOB1, NOC3L, NOD1, NOD2, NODAL, NOG, NOL3, NOL8, NOLC1, NOP53, NOS1, NOS2, NOS3, NOTCH1, NOTCH2, NOVA1, NPC1, NPM1,
NPTN-IT1, NQO1, NQO2, NR0B2, NR1H2, NR1H3, NR1H4, NR1I2, NR3C1, NR3C2, NR4A1, NR4A2, NR5A2, NRAS, NRG1, NRG4, NRP1, NTF4, NTHL1, NTRK2, NTS, NTSR1, NUAK1, NUCB2, NUCLEOLIN,
NUF2, NUP214, NUPR1, NXT1, OAZ2, OBP2A, ODAM, ODC1, OGG1, OIP5, OLFM4, OMP, OPCML, OPRD1, OR10A4, OSBPL8, OSR1, OTUB1, OTUD4, OXA1L, P4HB, PAEP, PAGR1, PAK1, PAK4,
PAK5, PAMR1, PAQR3, PARN, PARP1, PAWR, PAX3, PAX5, PAX6, PBLD, PBX1, PBX3, PCAT1, PCBP1, PCDH10, PCDH8, PCDH9, PCDHA@, PCDHB9, PCGF2, PCNA, PCYT1B, PDCD1LG2, PDCD2, PDCD4,
PDCD5, PDCD6, PDCL2, PDGFA, PDGFRA, PDIK1L, PDK1, PDLIM5, PDLIM7, PDPK1, PDPN, PDSS2, PDX1, PDYN, PEBP1, PFKFB4, PFN1, PFN2, PGA3, PGC, PGD, PGK1, PGR, PHB1, PHF10,
PHF2, PIAS1, PIAS3, PIAS4, PIBF1, PIK3CA, PIK3CB, PIK3CD, PIK3CG, PIM1, PINX1, PITX1, PIWIL1, PIWIL4, PKD1, PKD2L1, PKM, PLA2G2A, PLAAT4, PLAC1, PLAT, PLAU, PLAUR, PLCD1, PLCE1,
PLCG1, PLD1, PLD2, PLG, PLK1, PLK3, PLXNB3, PML, PMP22, PMS1, PNKD, PODXL, POLB, POLD1, POLDIP2, POLE, POLE3, POLR1H, POLR2A, POMC, POPDC3, POSTN, POT1, POTEF, POU2F1,
POU2F3, POU5F1, POU5F1B, PPA1, PPARD, PPARG, PPIA, PPIC, PPM1E, PPME1, PPP1CA, PPP1R1A, PPP1R1B, PPP1R2C, PPP2R5E, PPP3CA, PPRC1, PRB2, PRC1, PRDM16-DT, PRDM2, PRDM4, PRDM5, PREX2, PRKAA1,
PRKAA2, PRKAB1, PRKACB, PRKAR1A, PRKCA, PRKCD, PRKCH, PRKD1, PRKDC, PRKG1, PRKN, PRMT5, PRNCR1, PRNP, PROM1, PRP4K, PRPF3, PRR11, PRRT2, PRSS1, PRSS55, PSCA, PSD, PSEN1, PSEN2,
PSG2, PSIP1, PSMC1, PSMD10, PSMD9, PTBP1, PTBP3, PTCH1, PTEN, PTENP1, PTGDS, PTGER2, PTGER4, PTGES, PTGES3, PTGR2, PTGS1, PTGS2, PTK2, PTK2B, PTK6, PTN, PTP4A3, PTPA, PTPN1,
PTPN11, PTPN6, PTPN9, PTPRC, PTPRCAP, PTPRD, PTPRG, PTTG1, PVT1, PWAR1, PWAR4, PXN, PYCARD, QPCT, QRSL1, RAB23, RAB32, RAB3GAP1, RAB40C, RABEP1, RABGEF1, RAC1, RACGAP1, RACK1, RAD51,
RAD51B, RAD51C, RAF1, RANGAP1, RAP1A, RAPGEF3, RARA, RARB, RARRES1, RASAL1, RASAL2, RASGRF1, RASSF1, RASSF10, RASSF2, RASSF6, RBBP6, RBL2, RBM14, RBM14-RBM4, RBM45, RBP1, RBP2, RBP4, RBPJ,
RBX1, RCC2, RDX, RECK, REG1A, REG4, RELA, RELN, REM1, REN, RENBP, RETN, REV3L, RFC1, RFC3, RHBDF1, RHBDF2, RHOA, RHOBTB2, RHOC, RHOD, RHOU, RHOXF2, RICTOR, RIN1,
RMC1, RNA18SN5, RNASE1, RNASE3, RNASEH1, RNF180, RNF19A, RNF43, RNH1, ROBO1, ROBO3, ROCK1, ROR1, ROS1, RPA3, RPL11, RPL15, RPL23, RPL6, RPPH1, RPRD1B, RPRM, RPS12, RPS13, RPS27,
RPS6, RPSA, RRM1, RRM2, RRM2B, RUFY3, RUMY1, RUMY2, RUNX1, RUNX3, S100A1, S100A10, S100A11, S100A12, S100A14, S100A2, S100A3, S100A4, S100A6, S100A8, S100A9, S100B, SAI1, SALL4, SAPCD2,
SAT1, SAT2, SATB1, SATB2, SCAF11, SCD, SCGB2A1, SCGB3A1, SCIN, SCNN1B, SCRN1, SCYL1, SDCBP, SDF4, SEC11A, SELE, SELPLG, SEM1, SEMA3C, SEMA3E, SEMA5A, SEMA6A, SEMA6D, SENP3, SENP6,
SERPINA1, SERPINA10, SERPINA13P, SERPINA5, SERPINB2, SERPINB5, SERPINE1, SERPINE2, SERPINH1, SERPINI1, SESN2, SETD2, SETD7, SEZ6L2, SFN, SFRP1, SFRP2, SFRP5, SGCB, SGCE, SGO1, SGPP2, SGSM3, SH3GLB1, SHBG,
SHH, SIAH1, SIGLEC7, SIRT1, SIRT3, SIRT7, SIX1, SKA1, SKAP1-AS2, SKP2, SLC11A1, SLC12A3, SLC12A9, SLC16A1, SLC19A1, SLC19A3, SLC1A2, SLC22A1, SLC22A3, SLC23A1, SLC23A2, SLC25A16, SLC25A37, SLC26A2, SLC27A4,
SLC29A3, SLC29A4, SLC2A1, SLC2A4, SLC34A2, SLC35A4, SLC3A2, SLC4A1, SLC4A2, SLC52A2, SLC52A3, SLC5A5, SLC5A8, SLC6A8, SLC8A1, SLC9A1, SLCO6A1, SLIT3, SLPI, SMAD1, SMAD2, SMAD3, SMAD4, SMAD7, SMARCA1,
SMARCA4, SMARCD1, SMN1, SMN2, SMO, SMOX, SMPD1, SMR3B, SMUG1, SMYD2, SMYD3, SNAI1, SNAI2, SNCG, SND1, SNHG1, SNHG15, SNHG6, SNORD105B, SNRPN, SOAT1, SOCS1, SOCS2, SOCS3, SOCS4,
SOCS6, SOD1, SOD2, SORBS2, SOSTDC1, SOX11, SOX17, SOX18, SOX2, SOX2-OT, SOX4, SOX9, SP1, SPAG11A, SPAG11B, SPARC, SPARCL1, SPHK1, SPHK2, SPINT1, SPINT2, SPMAP2, SPOCD1, SPOCK1, SPOP,
SPP1, SPPL2A, SPRY4-IT1, SPTAN1, SPTBN1, SPZ1, SRC, SRCIN1, SRF, SRPX2, SSAV1, SST, SSTR1, SSTR3, ST14, ST3GAL4, ST3GAL6, ST6GALNAC1, ST7, ST7L, STARD13, STARD3, STAT1, STAT3, STAT4,
STAT5A, STAT5B, STAU1, STC1, STC2, STIM1, STK11, STK16, STK38, STMN1, STOML2, SUB1, SUGP1, SULF1, SULF2, SULT1A1, SULT1E1, SULT2A1, SUPT20H, SUZ12, SYCE1L, SYK, SYT1, SYTL2, TACC1,
TACSTD2, TAGLN, TAM, TAOK2, TAP1, TAS2R64P, TBC1D9, TBL1XR1, TBPL1, TBX21, TBX3, TBX5, TCEAL7, TCF21, TCF3, TCF4, TCF7, TCF7L1, TCHP, TCIM, TCN1, TDG, TDRG1, TEAD4, TEK,
TERF1, TERF2, TERF2IP, TERT, TES, TET1, TFAP2A, TFF1, TFF2, TFF3, TFIP11, TFPI, TFPI2, TGFA, TGFB1, TGFB2, TGFBI, TGFBR1, TGFBR2, TGM2, TH, THBD, THBS1, THBS2, THRA,
THRB, THY1, TIAM1, TICAM2, TIE1, TIGIT, TIMM8A, TIMP1, TIMP2, TIMP3, TINCR, TIPARP, TIPE2, TJP1, TKTL1, TLR1, TLR10, TLR2, TLR4, TLR5, TLR9, TM7SF2, TMC1, TMED7, TMED7-TICAM2,
TMEFF2, TMEM106A, TMEM238L, TMEM8B, TMEM97, TMOD4, TMPRSS13, TMPRSS4, TMSB4X, TNF, TNFAIP1, TNFAIP2, TNFRSF10A, TNFRSF10B, TNFRSF10D, TNFRSF11B, TNFRSF12A, TNFRSF1A, TNFRSF1B, TNFRSF6B, TNFSF10, TNFSF12, TNFSF12-TNFSF13, TNFSF13, TNFSF14,
TNK2, TNS1, TNS4, TOB1, TOP1, TOP2A, TOX3, TP53, TP53AIP1, TP53BP2, TP53INP1, TP73, TPI1, TPR, TRABD, TRAC, TRAF1, TRAF6, TRAP, TRDMT1, TRIB3, TRIM16, TRIM17, TRIM24, TRIM25,
TRIM28, TRIM31, TRIM44, TRIM59, TRIT1, TRPC6, TRPM7, TSACC, TSC1, TSG101, TSPAN1, TSPAN31, TSPAN8, TSPYL5, TTK, TUG1, TUSC1, TUSC3, TUSC7, TWIST1, TWSG1, TXN, TXNDC5, TXNIP, TXNL1,
TYMP, TYMS, UBA52, UBD, UBE2I, UBE2N, UBE2T, UBR2, UBR4, UBR5, UBTD1, UCA1, UCHL1, UCN, UGT1A, UGT1A1, UGT1A6, UHRF1, ULK1, UMPS, UNC5CL, UPF1, UPK1A, USO1, USP14,
USP22, USP44, USP9X, UVRAG, VANGL2, VASH1, VASP, VAV1, VAV2, VAV3, VCAM1, VCAN, VCP, VDR, VEGFA, VEGFC, VEGFD, VGLL4, VIM, VLDLR, VPS51, VPS52, VSIG1, VTA1, VTCN1,
VTN, VTRNA2-1, VWCE, VWF, WASF2, WASF3, WDHD1, WDR62, WDR83, WIF1, WLS, WNK1, WNT1, WNT10A, WNT10B, WNT2, WNT2B, WNT3, WNT3A, WNT5A, WNT6, WNT7B, WNT8B, WT1, WWC1,
WWOX, WWP1, WWTR1, XAF1, XCL1, XDH, XIAP, XIAP-AS1, XK, XKR3, XPA, XPC, XRCC1, XRCC2, XRCC3, XRCC4, XRCC5, XRCC6, XRCC6P5, YAP1, YBX1, YEATS4, YES1, YWHAZ, YY1,
YY1AP1, ZBTB10, ZBTB2, ZBTB20, ZBTB7A, ZC3H12A, ZDHHC2, ZEB1, ZEB1-AS1, ZEB2, ZFAS1, ZFHX3, ZFP82, ZFPL1, ZFX, ZHX1, ZHX2, ZIC1, ZMYM2, ZMYND10, ZNF143, ZNF217, ZNF331, ZNF382, ZNF559,
ZNF654, ZNRD2
